# hsa-miR-431-5p

Organism: Homo sapiens
Source: DIANA-TarBase v9

Targets supported by HITS-CLIP (119):
- ACLY (ATP citrate lyase)
- ACSL3 (acyl-CoA synthetase long chain family member 3)
- ALB (albumin)
- AMOTL2 (angiomotin like 2)
- ANK2 (ankyrin 2)
- ANKRD44 (ankyrin repeat domain 44)
- ARF6 (ARF GTPase 6)
- ARID1A (AT-rich interaction domain 1A)
- ATP2A2 (ATPase sarcoplasmic/endoplasmic reticulum Ca2+ transporting 2)
- ATP5F1B (ATP synthase F1 subunit beta)
- CADM2 (cell adhesion molecule 2)
- CANX (calnexin)
- CAPN15 (calpain 15)
- CASK (calcium/calmodulin dependent serine protein kinase)
- CCT3 (chaperonin containing TCP1 subunit 3)
- CCT8 (chaperonin containing TCP1 subunit 8)
- CD9 (CD9 molecule)
- CEP350 (centrosomal protein 350)
- CHD4 (chromodomain helicase DNA binding protein 4)
- CHL1 (cell adhesion molecule L1 like)
- CLTC (clathrin heavy chain)
- CMIP (c-Maf inducing protein)
- CNBP (CCHC-type zinc finger nucleic acid binding protein)
- COL12A1 (collagen type XII alpha 1 chain)
- COLGALT1 (collagen beta(1-O)galactosyltransferase 1)
- CTCF (CCCTC-binding factor)
- CTTN (cortactin)
- DCX (doublecortin)
- DDX5 (DEAD-box helicase 5)
- DHCR24 (24-dehydrocholesterol reductase)
- DSE (dermatan sulfate epimerase)
- DYSF (dysferlin)
- EIF2AK3 (eukaryotic translation initiation factor 2 alpha kinase 3)
- EIF5 (eukaryotic translation initiation factor 5)
- EIF5B (eukaryotic translation initiation factor 5B)
- ENSG00000272772
- ENSG00000285238
- ENSG00000285446
- ESYT2 (extended synaptotagmin 2)
- EZH1 (enhancer of zeste 1 polycomb repressive complex 2 subunit)
- FAM133B (family with sequence similarity 133 member B)
- FLT1 (fms related receptor tyrosine kinase 1)
- GABBR2 (gamma-aminobutyric acid type B receptor subunit 2)
- GNAQ (G protein subunit alpha q)
- GNB1 (G protein subunit beta 1)
- H4C1 (H4 clustered histone 1)
- H4C5 (H4 clustered histone 5)
- HDLBP (high density lipoprotein binding protein)
- HNRNPF (heterogeneous nuclear ribonucleoprotein F)
- HP1BP3 (heterochromatin protein 1 binding protein 3)
- HUWE1 (HECT, UBA and WWE domain containing E3 ubiquitin protein ligase 1)
- IGF1R (insulin like growth factor 1 receptor)
- INO80D (INO80 complex subunit D)
- ITGA7 (integrin subunit alpha 7)
- ITPR1 (inositol 1,4,5-trisphosphate receptor type 1)
- KBTBD4 (kelch repeat and BTB domain containing 4)
- KDM4A (lysine demethylase 4A)
- KIDINS220 (kinase D interacting substrate 220)
- KLHL5 (kelch like family member 5)
- LIMCH1 (LIM and calponin homology domains 1)
- MACF1 (microtubule actin crosslinking factor 1)
- MAGED1 (MAGE family member D1)
- MAGI2 (membrane associated guanylate kinase, WW and PDZ domain containing 2)
- MAP1B (microtubule associated protein 1B)
- MED14 (mediator complex subunit 14)
- MIMS1 (mitochondrial inner membrane structural 1)
- MYH9 (myosin heavy chain 9)
- MYL7 (myosin light chain 7)
- MYT1L (myelin transcription factor 1 like)
- NCOA2 (nuclear receptor coactivator 2)
- NDUFS5 (NADH:ubiquinone oxidoreductase subunit S5)
- NR4A3 (nuclear receptor subfamily 4 group A member 3)
- PARVA (parvin alpha)
- PAXIP1 (PAX interacting protein 1)
- PCBP1 (poly(rC) binding protein 1)
- PCDH8 (protocadherin 8)
- PDGFB (platelet derived growth factor subunit B)
- PEBP1 (phosphatidylethanolamine binding protein 1)
- PKM (pyruvate kinase M1/2)
- PLXNA1 (plexin A1)
- PNP (purine nucleoside phosphorylase)
- PPM1A (protein phosphatase, Mg2+/Mn2+ dependent 1A)
- PRKAA1 (protein kinase AMP-activated catalytic subunit alpha 1)
- PRRC2C (proline rich coiled-coil 2C)
- PTK2 (protein tyrosine kinase 2)
- QKI (QKI, KH domain containing RNA binding)
- RAB14 (RAB14, member RAS oncogene family)
- RAB5B (RAB5B, member RAS oncogene family)
- RABGAP1 (RAB GTPase activating protein 1)
- RAD21 (RAD21 cohesin complex component)
- RAP2A (RAP2A, member of RAS oncogene family)
- RAPGEF1 (Rap guanine nucleotide exchange factor 1)
- RAPGEFL1 (Rap guanine nucleotide exchange factor like 1)
- RHOG (ras homolog family member G)
- ROCK2 (Rho associated coiled-coil containing protein kinase 2)
- RSPO3 (R-spondin 3)
- SGK1 (serum/glucocorticoid regulated kinase 1)
- SIPA1L1 (signal induced proliferation associated 1 like 1)
- SKP1 (S-phase kinase associated protein 1)
- SLC12A2 (solute carrier family 12 member 2)
- SOX5 (SRY-box transcription factor 5)
- SYT4 (synaptotagmin 4)
- TACC2 (transforming acidic coiled-coil containing protein 2)
- TESK1 (testis associated actin remodelling kinase 1)
- TIPARP (TCDD inducible poly(ADP-ribose) polymerase)
- TMED7 (transmembrane p24 trafficking protein 7)
- TOR1AIP1 (torsin 1A interacting protein 1)
- TRIM33 (tripartite motif containing 33)
- TRIM39 (tripartite motif containing 39)
- TTN (titin)
- UBE2R2 (ubiquitin conjugating enzyme E2 R2)
- UBE2T (ubiquitin conjugating enzyme E2 T)
- UCHL1 (ubiquitin C-terminal hydrolase L1)
- UHRF2 (ubiquitin like with PHD and ring finger domains 2)
- VEZF1 (vascular endothelial zinc finger 1)
- VPS35 (VPS35 retromer complex component)
- ZEB2 (zinc finger E-box binding homeobox 2)
- ZMIZ2 (zinc finger MIZ-type containing 2)
- ZNRF1 (zinc and ring finger 1)
